Compound: Doxepin Hydrochloride
Species: Homo sapiens
Database: DSigDB
Evidence: approved drug, PubChem bioassay activity

Targets (10):
- ABCB1 (ATP binding cassette subfamily B member 1)
- CHRM1 (cholinergic receptor muscarinic 1)
- CHRM4 (cholinergic receptor muscarinic 4)
- CHRM5 (cholinergic receptor muscarinic 5)
- DRD1 (dopamine receptor D1)
- DRD2 (dopamine receptor D2)
- DRD3 (dopamine receptor D3)
- GLP1R (glucagon like peptide 1 receptor): Potency 10.0 uM
- KCNH2 (potassium voltage-gated channel subfamily H member 2): Potency 10.0 uM
- RGS4 (regulator of G protein signaling 4)
